Organism: Homo sapiens
Source: Alliance of Genome Resources disease annotations
Evidence codes: IAGP association of genotype and phenotype

Associated genes (1):
- TSHR (thyroid stimulating hormone receptor): implicated, IAGP

Disease: familial gestational hyperthyroidism
A hyperthyroidism that is characterized by promiscuous stimulation of the thyrotropin receptor by the excess chorionic gonadotropin and that has material basis in heterozygous mutation in the gene encoding the thyroid-stimulating hormone receptor (TSHR) on chromosome 14q31.
Identifier: DOID:0081102
Parent terms: is a autosomal dominant disease; is a hyperthyroidism; is a Pregnancy Complications
